microRNA set: negative regulation of multicellular organism growth (GO:0040015)
Species: Homo sapiens
Database: miEAA, GO Annotations indirect mature

microRNAs (38):
- hsa-miR-1225-3p
- hsa-miR-1233-3p
- hsa-miR-1249-3p
- hsa-miR-128-3p
- hsa-miR-1286
- hsa-miR-140-3p
- hsa-miR-212-3p
- hsa-miR-216a-3p
- hsa-miR-218-5p
- hsa-miR-329-3p
- hsa-miR-335-5p
- hsa-miR-362-3p
- hsa-miR-3665
- hsa-miR-3681-3p
- hsa-miR-3692-3p
- hsa-miR-3914
- hsa-miR-424-5p
- hsa-miR-433-3p
- hsa-miR-4436a
- hsa-miR-4436b-3p
- hsa-miR-449b-3p
- hsa-miR-4530
- hsa-miR-4632-5p
- hsa-miR-4691-3p
- hsa-miR-5000-3p
- hsa-miR-500b-3p
- hsa-miR-548c-3p
- hsa-miR-549a-3p
- hsa-miR-561-3p
- hsa-miR-6721-5p
- hsa-miR-6735-5p
- hsa-miR-6807-5p
- hsa-miR-6879-5p
- hsa-miR-7154-5p
- hsa-miR-764
- hsa-miR-7843-5p
- hsa-miR-8485
- hsa-miR-937-3p
